# phosphoribosylformylglycinamidine synthase activity

Organism: Saccharomyces cerevisiae S288C
Source: Gene Ontology annotations
Aspect: molecular function
Evidence codes: IBA biological aspect of ancestor; IEA electronic annotation; IMP mutant phenotype; RCA reviewed computational analysis

Catalysis of the reaction: N(2)-formyl-N(1)-(5-phospho-D-ribosyl)glycinamide + L-glutamine + ATP + H2O = 2-(formamido)-N(1)-(5-phospho-D-ribosyl)acetamidine + L-glutamate + ADP + 2 H+ + phosphate.

Genes annotated directly (1):
- ADE6 (phosphoribosylformylglycinamidine synthase): enables, IMP PMID:9331966; IEA; IBA; RCA (part of purine nucleotide biosynthetic process; occurs in cytosol; has input water; has input ATP(4-); has input L-glutamine zwitterion); 3 more

Identifier: GO:0004642
Parent terms: is a carbon-nitrogen ligase activity, with glutamine as amido-N-donor
